# ubxn-1

Organism: Caenorhabditis elegans
Source: WormEnrichr library PPI Hubs BioGRID 2018
Set type: interaction partners of the named gene

Genes (12):
dbn-1, fbxb-118, prx-5, gst-42, cdc-48.1, C13G5.2, sli-1, C25E10.8, ero-1, ztf-17, nhr-111, cdc-48.2
